ZNF445 (zinc finger protein 445)
Homo sapiens, TFLink, small- and large-scale evidence

Targets (7):
BLCAP, MGMT, KCNT1, GET4, CCDC144A, ENOSF1, HNRNPH1
